bubble DNA binding
Homo sapiens, Harmonizome dataset GO Molecular Function Annotations 2025

Interacting selectively and non-covalently with DNA that contains a bubble. A bubble occurs when DNA contains a region of unpaired, single-stranded DNA flanked on both sides by regions of paired, double-stranded DNA. (Gene Ontology, GO_0000405)

Link: http://amigo.geneontology.org/amigo/term/GO:0000405
Set type: molecular function
Association: gene-molecular function associations from curated gene annotations
Measurement: association by literature curation

Genes (8):
ABL1, BLM, ERCC5, HMGB1, NEIL3, RECQL4, WRN, XPC
